Organism: Homo sapiens
Source: ChEA3 tissue library, brain
Content: genes co-expressed with the factor in samples of this tissue

Co-expressed genes (300):
MYOF, CAVIN1, MYH9, LOXL2, RTL3, PIEZO1, NIBAN2, ACTN1, RP11-443P15.2, CAV1, ITGB1, FN1, THBS1, TGFBR2, EHD2, PLOD2, TAGLN2, S100A11, MYO1C, MSN, TGFB1, PLP2, IRAK1, TLN1, LAMB1,
TPM4, SERPINE1, ITPR3, OSMR, ITGA5, SLC16A3, RRBP1, FLNA, CLIC4, FXYD5, NQO1, CCN1, P4HB, ASPH, MSC, GJD3, PKM, SHC1, AHR, ITGA3, CAV2, FLNB, CD109, WDR1, CAPN2,
ECE1, ACTN4, TNFRSF12A, LIF, QSOX1, ANXA1, TRAM2, LOX, CRIM1, LASP1, CCN4, LGALS1, XXBAC-BPG246D15.9, SQSTM1, EHBP1L1, MMP2, INHBA, TGFBI, SBNO2, FBN1, CALR, LAMC1, PLAU, FLNC, MYL9,
S100A16, TGM2, ITGB3, MVP, IGFBP3, EMP1, KIRREL1, TCIRG1, CSPG4, SDC4, NNMT, COL4A2, ERRFI1, COPZ2, MMP14, TBX18, TMCO4, VCL, COL5A1, AKR1C7P, COL4A1, PTGER2, FOXL1, AKR1C3, FRMD6,
G6PD, AHNAK, PLOD1, TAP2, RHOC, ELK3, SPOCD1, CASP1, SQOR, SRGN, RP11-350J20.9, AKR1B10, TXNDC5, TPM2, CD151, CREB3L1, MLPH, SLFN5, FBLIM1, CPA4, TXNRD1, S100A6, AFAP1L1, ENG, NID1,
HSPG2, FOSL2, DDR2, COL6A2, CSF1, GREM1, SLC4A2, ANPEP, IGFBP7, HEG1, EFEMP2, PVR, SLC7A5, S100A10, PDGFRB, HCG4P7, IL1R1, LRRC59, COL6A3, ATP8B1, ABCC3, LTBP2, GANAB, CARD16, EIF4G1,
COL12A1, ADGRE5, NT5E, PFN1, SEC24D, GALNT10, IQGAP1, PERM1, GBP1, STEAP3, JPH2, EMP3, ERAP2, OSGIN1, PLAUR, ZNF469, ARPC1B, PAPSS2, KRT80, SNAI2, EPSTI1, SEC61A1, ZYX, SRXN1, CHPF2,
FOXF1, TBX3, COL1A1, PLOD3, FURIN, TOR4A, FOXC2, FAM20C, PEAR1, AKR1C2, HLA-A, NID2, FSTL1, CNN2, SERPINH1, ADM, UCN2, PDIA3, LOXL1, CALU, PARVA, CTSZ, FOSL1, ITGA1, PLXND1,
S100A3, SYDE1, GBP2, PXN, TNFSF18, CXCL12, ECM1, CCDC80, MT2A, CASP4, GLIPR1, GRN, CAP1, CGB8, AKR1C1, PALM2AKAP2, CCN2, ITGA11, ARSI, COL7A1, RRAS, TAGLN, IER3, EPAS1, HLA-C,
NIBAN1, CARD10, CDKN2A, KIFC3, ICAM1, TNFRSF1A, SH2D4A, PLEKHG4, IL6, NFKB2, TGFB1I1, GATA6, WNT5A, VASP, COL5A2, TRIM25, P3H1, SMTN, CTB-60B18.22, TNFRSF10D, GNG12, GALNT2, RARG, ELF4, IFI16,
TNS3, SLC1A5, IGSF23, BCL9L, FTL, AC090094.1, CCDC9B, EMILIN2, HDLBP, HLA-H, LAMA4, ANKRD52, FAM120A, PTPN14, IL24, TIMP1, HEXB, VASN, GPRC5A, RBMS1, P4HA2, FKBP9, PDCD1LG2, ADAM19, THBD,
ITGAV, SLC38A2, CATSPER1, EIF3B, MARVELD1, SLC6A6, FHOD1, SH2B3, IL4R, EHD4, LAMP1, CGB7, ALDH1A3, BMP1, FKBP10, F2RL1, KANK2, CD274, P3H2, GCLM, RCN3, GIPC3, TRAM1, ATP13A3, CAPG

Transcription factor: ETS1 (ETS proto-oncogene 1, transcription factor)
